GO term: protein insertion into ER membrane
Species: Nakaseomyces glabratus CBS 138
Database: Gene Ontology annotations
Description: The process that results in incorporation of a protein into an endoplasmic reticulum (ER) membrane. It depends on specific topogenic sequences of amino acids that ensure that a protein acquires the proper orientation during its insertion into the ER membrane.
Identifier: GO:0045048
Synonyms: integral ER membrane protein localization; integral ER membrane protein positioning; localization of protein in ER membrane; positioning of protein in ER membrane; protein insertion into endoplasmic reticulum membrane; protein-endoplasmic reticulum insertion
Parent terms: is a protein insertion into membrane; part of endoplasmic reticulum organization; part of protein localization to organelle
Aspect: biological process
Evidence codes: IEA electronic annotation

Genes annotated directly (1):
- CAGL0L04444g: acts upstream of or within, IEA
